# PD015107

Organism: Homo sapiens
Source: Probes & Drugs

Targets (8):
- ALDH1A1 (aldehyde dehydrogenase 1 family member A1): biochemical pActivity 4.36
- BLM (BLM RecQ like helicase): biochemical pActivity 7.55
- CYP1A2 (cytochrome P450 family 1 subfamily A member 2): biochemical pActivity 5.2
- CYP3A4 (cytochrome P450 family 3 subfamily A member 4): biochemical pActivity 4.8
- DBH (dopamine beta-hydroxylase): biochemical pActivity 5.59
- HPGD (15-hydroxyprostaglandin dehydrogenase): biochemical pActivity 4.55
- NFKB1 (nuclear factor kappa B subunit 1): biochemical pActivity 5.9
- POLB (DNA polymerase beta): biochemical pActivity 4.45
